# Hrb87F (Heterogeneous nuclear ribonucleoprotein at 87F)

Organism: Drosophila melanogaster
Source: TransmiR v3, ChIP-seq

Level 1: binding at a predicted promoter (3):
dme-mir-4981 dme-mir-10404 dme-mir-4977
